Transcription factor: EED (embryonic ectoderm development)
Species: Homo sapiens
Database: TransmiR v3, literature

Repressed microRNAs (8):
- hsa-mir-200a: PMID 25264103
- hsa-mir-155: PMID 24699235
- hsa-mir-200b: PMID 25264103
- hsa-mir-338: MGC-803;HGC-27, ChIP; PMID 33882457
- hsa-mir-200c: PMID 25264103
- hsa-mir-146a: PMID 24699235
- hsa-mir-429: PMID 25264103
- hsa-mir-141: PMID 25264103
